Disease: mood disorder
Species: Mus musculus
Database: Rat Genome Database disease ontology annotations
Description: A cognitive disorder that involves a disturbance in mood as the predominant underlying feature.
Identifier: DOID:3324
Synonyms: affective disorder; affective disorders; episodic mood disorder; mood disorders
Parent terms: is a cognitive disorder
Child terms with annotated genes: depressive disorder (451); bipolar disorder (179)
Further genes annotated only to more specific terms: 542
Evidence codes: IAGP association of genotype and phenotype; IMP mutant phenotype; ISO sequence orthology

Genes annotated directly (13):
- Adcy8 (adenylate cyclase 8): ISO from CTD PMID:19691954
- Ambp (alpha 1 microglobulin/bikunin precursor): ISO from CTD PMID:29987918
- Avpr1b (arginine vasopressin receptor 1B): ISO PMID:23962971
- Bdnf (brain derived neurotrophic factor): treatment, ISO PMID:34078872
- C3 (complement component 3): ISO PMID:17321106
- Dctn1 (dynactin 1): ISO from CTD PMID:19136952
- Hcn1 (hyperpolarization activated cyclic nucleotide gated potassium channel 1): ISO PMID:22884333
- Nr3c1 (nuclear receptor subfamily 3, group C, member 1): ISO from CTD PMID:29921868
- Polg (polymerase (DNA directed), gamma): IAGP from MouseDO; IMP PMID:16619054
- Rara (retinoic acid receptor, alpha): ISO PMID:19596122
- Sat1 (spermidine/spermine N1-acetyl transferase 1): ISO PMID:21152090
- Slc6a4 (solute carrier family 6 (neurotransmitter transporter, serotonin), member 4): ISO from CTD PMID:19878141
- Sst (somatostatin): ISO from CTD PMID:25600109

Shown not to apply (2):
- Adcy9 (adenylate cyclase 9): no association, ISO PMID:11840511
- Avpr1b : no association, ISO PMID:23962971
